# ZGPAT (zinc finger CCCH-type and G-patch domain containing)

Organism: Homo sapiens
Source: ChEA3, ARCHS4 co-expression library
Content: the 300 genes whose expression follows the factor's most closely across public RNA-seq samples

Co-expressed genes (300):
OGFR, CYBA, TEPSIN, SBNO2, SHKBP1, ARHGEF1, TCIRG1, ADRM1, EFHD2, TMEM259, PARP10, CSK, MAP3K11, ARHGAP45, ARAP1, ARHGAP4, GRK2, ATG2A, LSP1, HLA-A, EHD1, CORO1A, SUN2, TYK2, RIN3,
RAB35, PFN1, TRABD, GMIP, WAS, GNB2, SIPA1, SDF4, FMNL1, METRNL, DPP7, LMF2, NOP53, BCL3, TNFRSF14, GPSM3, HLA-E, AP5Z1, ANAPC2, EGLN2, TMC6, ZBTB7B, LIMD2, GRK6, SH3BP1,
COPE, EML3, RASAL3, TNFRSF1B, PPP4C, NADK, ARRB2, RNPEPL1, LRCH4, DHX34, TYMP, UNC93B1, GAK, PPP6R1, NUCB1, ITGB2, HCLS1, GSDMD, ABCA7, VASP, ARHGAP30, SPI1, RAB43, STXBP2, CORO1B,
CLASRP, ADAM8, GRN, IMPDH1, RHOT2, ICAM3, ABHD17A, ARFGAP1, MVP, MGAT1, FGD3, PPP1R18, NFKB2, NDOR1, RAB5C, STAT6, PPP1R12C, EHBP1L1, NINJ1, MBOAT7, FBXW5, GNAI2, ARID5A, WDR81, FCGRT,
RALY, ADGRE5, CYTH4, ZYX, PTPN6, HLA-B, LMAN2, LAPTM5, TBC1D10C, HDAC10, HCK, MAN2B1, NAPA, CORO7, PKN1, CHMP1A, RHOG, TNFRSF1A, ABTB1, CSNK1G2, TNIP1, NBEAL2, MYO9B, ULK1, FGR,
MED15, RGS14, VPS51, RPS6KA1, CEBPB, TOM1, RBM42, DBNL, FAM193B, XAB2, RNF166, LILRB2, FBRS, UNC13D, ATP13A1, SART1, RARA, CLCN7, OAZ1, DCAF15, SHISA5, PILRA, ARPC1B, RAC2, NCF1C,
RAB1B, NCF4, TYROBP, MYO1F, MYO1G, SIGIRR, PLEKHO2, DNM2, SLC38A10, RBCK1, OSCAR, RNH1, STK10, STK40, FLOT2, IRF7, MSRB1, GRAMD1A, CTDSP1, CCDC88B, LY6E, PARVG, RGS19, DENND1C, NR1H2,
HLA-C, ELL, ELF4, ZNF865, AMDHD2, SASH3, CYTH1, TGFB1, LIME1, CFL1, IKBKG, ARHGAP27, RASGRP2, AKNA, IL4R, PCNX3, REXO1, MED25, SAP25, LGALS9, ACAP1, LRP10, MOGS, PFKL, PNPLA6,
ARHGDIA, PSMB10, RXRA, GRINA, ARRDC1, RNF31, SLC75A1, OXER1, ZNF787, TWF2, PPP1R9B, ZDHHC18, PPP1CA, IL6R, CFP, SNRNP70, CNPY3, DOK3, EMP3, ZAP70, PIM3, PLCB2, FPGS, DEF6, SLC12A9,
TELO2, ARHGEF18, FASTK, TPD52L2, CPTP, AKT1, SKIC2, RNF167, TAP1, SECTM1, PBXIP1, AP5B1, ANXA11, SCYL1, STX10, APH1A, ACAA1, SMAP2, FES, CRTC2, UPF1, DPEP2, CAPN15, MIB2, PGAP6,
PIK3CD, FAM53B, S1PR4, PARP12, LILRB3, NFAM1, KCNN4, GLYCTK, EIF3G, TAGLN2, R3HDM4, TMC8, PSD4, PXN, ABCD1, DENND4B, IRF5, SBF1, CD53, FLII, NCF1B, EEF1D, GAA, NCF2, ARL6IP4,
UROC1, FURIN, CD37, INO80E, CLPTM1, CTSZ, TRADD, SEPTIN9, LCP1, TRIM25, TMED9, PITPNM1, ESRRA, MAN2C1, SF3A2, XPO6, RAPGEF1, SCO2, ARAF, NAPRT, KLF2, KLF16, LFNG, INTS1, RASSF5
